Set: rom1
Organism: Homo sapiens
Source: Harmonizome dataset GeneRIF Biological Term Annotations
Set type: biological term
Association: gene-biological term associations from literature-supported statements describing functions of genes
Measurement: association by literature curation
retinal outer segment membrane protein 1. This gene is a member of a photoreceptor-specific gene family and encodes an integral membrane protein found in the photoreceptor disk rim of the eye. This protein can form homodimers or can heterodimerize with another photoreceptor, retinal degeneration slow (RDS). It is essential for disk morphogenesis, and may also function as an adhesion molecule involved in the stabilization and compaction of outer segment disks or in the maintenance of the curvature of the rim. Certain defects in this gene have been associated with the degenerative eye disease retinitis pigmentosa. [provided by RefSeq, Jul 2008] (NCBI Entrez Gene Database, 6094)

Genes (3):
- ROM1 (retinal outer segment membrane protein 1)
- PRPH2 (peripherin 2)
- ABCA4 (ATP binding cassette subfamily A member 4)
